Organism: Rattus norvegicus
Source: miEAA, GO Annotations indirect mature

microRNAs (1):
- rno-miR-30e-5p

microRNA set: positive regulation of adenylate cyclase-activating G protein-coupled receptor signaling pathway (GO:0106071)
